Organism: Homo sapiens
Source: Harmonizome dataset GeneSigDB Published Gene Signatures
Set type: PubMedID
Association: gene-PubMedID associations by PubMedID of publication reporting gene signature
Measurement: association by data aggregation

Genes (7):
- CCND2 (cyclin D2)
- MZF1 (myeloid zinc finger 1)
- DCTD (dCMP deaminase)
- ETV6 (ETS variant transcription factor 6)
- KCNA3 (potassium voltage-gated channel subfamily A member 3)
- PTPN2 (protein tyrosine phosphatase non-receptor type 2)
- MCL1 (MCL1 apoptosis regulator, BCL2 family member)

Gene list: 11757704-Table1b
Study: PMID:11757704
Link: http://genesigdb.org/genesigdb/signaturedetail.jsp?signatureId=11757704-Table1b
